Double outlet right ventricle
Homo sapiens, Human Phenotype Ontology gene annotations

Double outlet right ventricle (DORV) is a type of ventriculoarterial connection in which both great vessels arise entirely or predominantly from the right ventricle.

Identifier: HP:0001719
Synonyms: DORV; Double-outlet right ventricle
Parent terms: is a Conotruncal defect; is a Congenital malformation of the right heart
Child terms with annotated genes: Double outlet right ventricle with doubly committed ventricular septal defect and pulmonary stenosis (1); Double outlet right ventricle with subpulmonary ventricular septal defect without pulmonary stenosis (4)

Genes with this phenotype in their diseases (96):
- ATP6V1B2 (ATPase H+ transporting V1 subunit B2): DOORS syndrome (ORPHA:79500, occasional)
- BCOR (BCL6 corepressor): microphthalmia, syndromic 2 (OMIM:300166, 1/11)
- BRWD1 (bromodomain and WD repeat domain containing 1): Primary ciliary dyskinesia (ORPHA:244, very rare)
- CCDC39 (coiled-coil domain 39 molecular ruler complex subunit): Primary ciliary dyskinesia (ORPHA:244, very rare)
- CCDC40 (coiled-coil domain 40 molecular ruler complex subunit): Primary ciliary dyskinesia (ORPHA:244, very rare)
- CCNO (cyclin O): Primary ciliary dyskinesia (ORPHA:244, very rare)
- CFAP221 (cilia and flagella associated protein 221): Primary ciliary dyskinesia (ORPHA:244, very rare)
- CFAP298 (cilia and flagella associated protein 298): Primary ciliary dyskinesia (ORPHA:244, very rare)
- CFAP300 (cilia and flagella associated protein 300): Primary ciliary dyskinesia (ORPHA:244, very rare)
- CFAP53 (cilia and flagella associated protein 53): heterotaxy, visceral, 6, autosomal (OMIM:614779, 1/2)
- CFAP74 (cilia and flagella associated protein 74): Primary ciliary dyskinesia (ORPHA:244, very rare)
- CFC1 (cryptic, EGF-CFC family member 1): heterotaxy, visceral, 2, autosomal (OMIM:605376)
- CHD7 (chromodomain helicase DNA binding protein 7): CHARGE syndrome (OMIM:214800, 1/3)
- CIROP (ciliated left-right organizer metallopeptidase): visceral heterotaxy 12 (OMIM:619702, 7/21)
- CIROZ (ciliated left-right organizer protein containing ZP-N domains): visceral heterotaxy 14 (OMIM:621080, 5/17)
- CLXN (calaxin): Primary ciliary dyskinesia (ORPHA:244, very rare)
- DAW1 (dynein assembly factor with WD repeats 1): Primary ciliary dyskinesia (ORPHA:244, very rare); ciliary dyskinesia, primary, 52 (OMIM:620570, 2/6)
- DNAAF1 (dynein axonemal assembly factor 1): Primary ciliary dyskinesia (ORPHA:244, very rare)
- DNAAF11 (dynein axonemal assembly factor 11): Primary ciliary dyskinesia (ORPHA:244, very rare)
- DNAAF19 (dynein axonemal assembly factor 19): Primary ciliary dyskinesia (ORPHA:244, very rare)
- DNAAF2 (dynein axonemal assembly factor 2): Primary ciliary dyskinesia (ORPHA:244, very rare)
- DNAAF3 (dynein axonemal assembly factor 3): Primary ciliary dyskinesia (ORPHA:244, very rare)
- DNAAF4 (dynein axonemal assembly factor 4): Primary ciliary dyskinesia (ORPHA:244, very rare)
- DNAAF5 (dynein axonemal assembly factor 5): Primary ciliary dyskinesia (ORPHA:244, very rare)
- DNAAF6 (dynein axonemal assembly factor 6): Primary ciliary dyskinesia (ORPHA:244, very rare)
- DNAH1 (dynein axonemal heavy chain 1): Primary ciliary dyskinesia (ORPHA:244, very rare)
- DNAH11 (dynein axonemal heavy chain 11): Primary ciliary dyskinesia (ORPHA:244, very rare)
- DNAH5 (dynein axonemal heavy chain 5): Primary ciliary dyskinesia (ORPHA:244, very rare)
- DNAH7 (dynein axonemal heavy chain 7): Primary ciliary dyskinesia (ORPHA:244, very rare)
- DNAH9 (dynein axonemal heavy chain 9): Primary ciliary dyskinesia (ORPHA:244, very rare)
- DNAI1 (dynein axonemal intermediate chain 1): Primary ciliary dyskinesia (ORPHA:244, very rare)
- DNAI2 (dynein axonemal intermediate chain 2): Primary ciliary dyskinesia (ORPHA:244, very rare)
- DNAJB13 (DnaJ heat shock protein family (Hsp40) member B13): Primary ciliary dyskinesia (ORPHA:244, very rare)
- DNAL1 (dynein axonemal light chain 1): Primary ciliary dyskinesia (ORPHA:244, very rare)
- DRC1 (dynein regulatory complex subunit 1): Primary ciliary dyskinesia (ORPHA:244, very rare)
- DRC2 (dynein regulatory complex subunit 2): Primary ciliary dyskinesia (ORPHA:244, very rare)
- DRC4 (dynein regulatory complex subunit 4): Primary ciliary dyskinesia (ORPHA:244, very rare)
- EIF2AK3 (eukaryotic translation initiation factor 2 alpha kinase 3): Wolcott-Rallison syndrome (ORPHA:1667, very rare)
- FOXJ1 (forkhead box J1): Primary ciliary dyskinesia (ORPHA:244, very rare)
- GAS2L2 (growth arrest specific 2 like 2): Primary ciliary dyskinesia (ORPHA:244, very rare)
- GATA5 (GATA binding protein 5): congenital heart defects, multiple types, 5 (OMIM:617912, 1/10)
- GATA6 (GATA binding protein 6): conotruncal heart malformations (OMIM:217095)
- GDF1 (growth differentiation factor 1): congenital heart defects, multiple types, 6 (OMIM:613854)
- GNB2 (G protein subunit beta 2): neurodevelopmental disorder with hypotonia and dysmorphic facies (OMIM:619503, 1/12)
- HYAL2 (hyaluronidase 2): Muggenthaler-Chowdhury-Chioza syndrome (OMIM:621063, 1/6)
- HYDIN (HYDIN axonemal central pair apparatus protein): Primary ciliary dyskinesia (ORPHA:244, very rare)
- IPO8 (importin 8): VISS syndrome (OMIM:619472, 1/9)
- LRRC56 (leucine rich repeat containing 56): Primary ciliary dyskinesia (ORPHA:244, very rare); ciliary dyskinesia, primary, 39 (OMIM:618254, 2/2)
- MCIDAS (multiciliate differentiation and DNA synthesis associated cell cycle protein): Primary ciliary dyskinesia (ORPHA:244, very rare)
- MED16 (mediator complex subunit 16): Guillouet-Gordon syndrome (OMIM:621220, 1/20)
- MMP14 (matrix metallopeptidase 14): Multicentric osteolysis-nodulosis-arthropathy spectrum (ORPHA:371428, occasional)
- MMP2 (matrix metallopeptidase 2): Multicentric osteolysis-nodulosis-arthropathy spectrum (ORPHA:371428, occasional)
- NADSYN1 (NAD synthetase 1): vertebral, cardiac, renal, and limb defects syndrome 3 (OMIM:618845, 1/3)
- NEK10 (NIMA related kinase 10): Primary ciliary dyskinesia (ORPHA:244, very rare)
- NKX2-5 (NK2 homeobox 5): conotruncal heart malformations (OMIM:217095)
- NKX2-6 (NK2 homeobox 6): conotruncal heart malformations (OMIM:217095)
- NME5 (NME/NM23 family member 5): Primary ciliary dyskinesia (ORPHA:244, very rare)
- NME8 (NME/NM23 family member 8): Primary ciliary dyskinesia (ORPHA:244, very rare)
- NODAL (nodal growth differentiation factor): heterotaxy, visceral, 5, autosomal (OMIM:270100, 3/14)
- NOTCH1 (notch receptor 1): aortic valve disease 1 (OMIM:109730, 1/14)
- ODAD1 (outer dynein arm docking complex subunit 1): Primary ciliary dyskinesia (ORPHA:244, very rare); primary ciliary dyskinesia 20 (OMIM:615067, 1/16)
- ODAD2 (outer dynein arm docking complex subunit 2): Primary ciliary dyskinesia (ORPHA:244, very rare)
- ODAD3 (outer dynein arm docking complex subunit 3): Primary ciliary dyskinesia (ORPHA:244, very rare)
- ODAD4 (outer dynein arm docking complex subunit 4): Primary ciliary dyskinesia (ORPHA:244, very rare)
- OFD1 (OFD1 centriole and centriolar satellite protein): Primary ciliary dyskinesia (ORPHA:244, very rare)
- OTUD5 (OTU deubiquitinase 5): multiple congenital anomalies-neurodevelopmental syndrome, X-linked (OMIM:301056, 2/10)
- PAH (phenylalanine hydroxylase): Maternal phenylketonuria syndrome (ORPHA:2209, occasional)
- PEX19 (peroxisomal biogenesis factor 19): peroxisome biogenesis disorder 12A (Zellweger) (OMIM:614886)
- PIGL (phosphatidylinositol glycan anchor biosynthesis class L): CHIME syndrome (OMIM:280000, 1/8)
- PKD1L1 (polycystin 1 like 1, transient receptor potential channel interacting): heterotaxy, visceral, 8, autosomal (OMIM:617205, 1/3)
- PLCH1 (phospholipase C eta 1): holoprosencephaly 14 (OMIM:619895, 1/4)
- PLXND1 (plexin D1): congenital heart defects, multiple types, 9 (OMIM:620294, 1/6)
- RAI1 (retinoic acid induced 1): PMP22-RAI1 contiguous gene duplication syndrome (ORPHA:477817, occasional)
- RPGR (retinitis pigmentosa GTPase regulator): Primary ciliary dyskinesia (ORPHA:244, very rare)
- RSPH1 (radial spoke head component 1): Primary ciliary dyskinesia (ORPHA:244, very rare)
- RSPH3 (radial spoke head 3): Primary ciliary dyskinesia (ORPHA:244, very rare)
- RSPH4A (radial spoke head component 4A): Primary ciliary dyskinesia (ORPHA:244, very rare)
- RSPH9 (radial spoke head component 9): Primary ciliary dyskinesia (ORPHA:244, very rare)
- SH3PXD2B (SH3 and PX domains 2B): Frank-Ter Haar syndrome (OMIM:249420, 2/8)
- SMAD2 (SMAD family member 2): congenital heart defects, multiple types, 8, with or without heterotaxy (OMIM:619657, 4/5)
- SPAG1 (sperm associated antigen 1): Primary ciliary dyskinesia (ORPHA:244, very rare)
- SPEF2 (sperm flagellar and cilia associated 2): Primary ciliary dyskinesia (ORPHA:244, very rare)
- STAG2 (STAG2 cohesin complex component): Holoprosencephaly 13, X-linked (OMIM:301043, 1/12)
- STK36 (serine/threonine kinase 36): Primary ciliary dyskinesia (ORPHA:244, very rare)
- TBC1D24 (TBC1 domain family member 24): DOORS syndrome (ORPHA:79500, occasional)
- TBX1 (T-box transcription factor 1): conotruncal heart malformations (OMIM:217095)
- TBX2 (T-box transcription factor 2): vertebral anomalies and variable endocrine and T-cell dysfunction (OMIM:618223, 1/4)
- TBX5 (T-box transcription factor 5): Holt-Oram syndrome (OMIM:142900, 1/1)
- TMEM94 (transmembrane protein 94): intellectual developmental disorder with cardiac defects and dysmorphic facies (OMIM:618316, 2/10)
- TRAF7 (TNF receptor associated factor 7): cardiac, facial, and digital anomalies with developmental delay (OMIM:618164, 2/7)
- TTC12 (tetratricopeptide repeat domain 12): Primary ciliary dyskinesia (ORPHA:244, very rare)
- UBE2A (ubiquitin conjugating enzyme E2 A): X-linked intellectual disability, Nascimento type (ORPHA:163956, occasional)
- UGGT1 (UDP-glucose glycoprotein glucosyltransferase 1): Congenital disorder of glycosylation, type IICC (OMIM:621381, 1/1)
- WASHC5 (WASH complex subunit 5): Ritscher-Schinzel syndrome 1 (OMIM:220210)
- ZIC3 (Zic family zinc finger 3): heterotaxy, visceral, 1, X-linked (OMIM:306955, 1/2)
- ZMYND10 (zinc finger MYND-type containing 10): Primary ciliary dyskinesia (ORPHA:244, very rare)

Further genes annotated to more specific terms (5):
HLA-DRB1, MCTP2, HLA-B, P4HA2, PTPN22
